mast cell granule
Gallus gallus, Gene Ontology annotations

Coarse, bluish-black staining cytoplasmic granules, bounded by a plasma membrane and found in mast cells and basophils. Contents include histamine, heparin, chondroitin sulfates, chymase and tryptase.

Identifier: GO:0042629
Parent terms: is a lysosome
Aspect: cellular component
Evidence codes: IEA electronic annotation

Genes annotated directly (2):
- CLNK (cytokine dependent hematopoietic cell linker): located in, IEA
- A0A8V0ZRY6: located in, IEA
